# ZNF823 (zinc finger protein 823)

Organism: Homo sapiens
Source: ChEA3 tissue library, fibroblast
Content: genes co-expressed with the factor in samples of this tissue

Co-expressed genes (300):
UBE2FP2 RP11-290I21.2 TAFA1 ZNF736P10Y RP11-777F6.3 TIMM8BP1 RP6-186E3.1 OR1E1 CTC-457E21.4 RP11-30M20.1 AC017104.4 RP11-463C8.5 ZNF429 RP11-632K21.3 RP11-227H4.1 AC006153.3 RP11-1082L8.1 RP5-875O13.6 CNEP1R1 ARMH2 ARL2BPP10 RP3-481A17.1 CCNT2P1 CTD-2083E4.5 RP11-29H23.7
TRBV8-2 HPGDS RP3-363L9.1 EXOSC1 HSPBAP1 RAC1P1 NUTM1 RP11-822E23.4 PEX11B RP11-719L21.1 RP11-568K15.2 RP11-305E17.4 CEP20 STAB2 COPS4 RP11-720N19.1 PON2 RP11-448G4.2 FAM177B SLC25A6P5 BNIP3P11 NME5 RP11-802O23.4 RP11-213G2.1 CAPZA1
RPL36AP41 RP11-548K12.3 C9orf57 BBOF1 RP11-414C16.1 PHACTR2 HAUS1 AC092570.1 BNIP3P15 FAM25C TBC1D26 TRGV9 MIMS3P RP11-730A19.7 RP3-425C14.6 IDNK RPL7P52 RP4-667H12.4 RP11-253I19.4 TMBIM4 FAM131C AC006042.8 ANKRD10 TOR1AIP2 TAF9B
CALM2 RPS15AP6 C1QBPP2 AK6 RP11-749H20.3 TMEM33 GPX1P2 IFT46 HNRNPH1 COX6CP11 RPL23AP36 NAE1 RP11-449H3.1 CPLANE1 ATP5F1C TMEM263 SNX14 RP11-813P10.1 RP11-546M4.1 POLR3GP2 PRDM1 IFT25 TASP1 CTC-447K7.1 ACP1
UBE2V1P5 SEC22B RP11-441A11.1 UBE2D3P3 MRPS18B PRSS36 SAR1A TTC19 NDUFA5P9 NT5C3A PSMD14 PDCL3 RAB1A MTCO3P19 PDGFC ANKRD36BP1 C10orf90 MORF4L2 AP000350.10 RARS1 UBE2V2 SLC66A3 DCAF13 SLC30A4 AXL
ZFAND6 EIF2S3 ATP5PDP4 IMMP1L GOLGA6L6 LSM1 CRYZ FNIP1 CNBP CDC26 PPP1CB RP11-158M2.6 UTP11 RP11-508N22.9 ADORA2A SEH1L TAPBP CCDC144A CYCSP25 PPP1R14C RP11-11A5.1 PPIL3 ZNF736P1Y RP11-93M12.1 SLC30A2
TRBV7-3 C1QTNF9 IFNGR1 SULT6B1 PIWIL4 RPS3AP54 VPS26A MDS2 C6orf62 CTD-2006C1.13 RBPJP7 ERGIC2 EXOSC8 G6PC2 ACTL6A HIGD1AP9 ZNF57 YWHAZ CNOT9 VSX1 CENPK RP11-1017G21.3 SETP10 RP11-500M8.7 ZNG1A
TYW5 SDF2 SLF1 BET1 CNBD2 C1orf56 SMU1 EMC4 RP11-613C6.4 PIP4K2A TOB1 RP11-807E13.3 NFE2L3P1 PRIM2 NF1P3 ZNF630 GKN1 LGALS3 NDUFV2P1 CSTF2 DUSP18 ZNF345 ALG1L11P RP4-620E11.4 TMEM41B
EEF1E1 RPS10P18 ZNF22 RPL34P17 OPN1SW SYPL1 MPV17 TRIM5 PRAMEF1 C1GALT1C1 SKP1 HSPE1-MOB4 AC006499.1 GLRXP3 SBDSP1 RAB18 MRPL39 ARF4 GRHL1 MED21 ABITRAM TMEM126B PRPF18 MOB1A CGRRF1
USP47 DEMA1 EIF3M CLDND1 RAET1K ZNF280C OR5H15 NUBP1 CYP17A1 CHN1 SLC31A2 ESD ARF6 EMC2 ZNF101P1 SUB1 ZNF169 PSMA1 METTL5 CTB-31N19.4 TMEM169 PIGF RP11-579D7.8 NAA20 BICC1
ZNF786 AC023271.1 RP11-848P1.9 MRPS17P9 HNRNPA1P42 PSMD12 RP11-423E7.1 SEPTIN7 TMEM35B CCDC28A SNRPGP8 TMEM128 ATG12 RP11-572P18.1 C1orf146 EIF4A2P5 HAT1 CCDC144BP SDHD MRPS6 TEX35 ANXA2 PRORY AC027612.3 DIO2
RP11-822E23.6 PAIP2 RP11-331H2.3 RP1-128O3.6 COPB1 SUMO2P4 NDUFV2 JAK3 RNF34 MMADHC PCMT1 MAPK1IP1L RP11-475I24.1 AC156455.2 AC110615.1 FANCL CSNK1A1 ATPSCKMT COMMD10 STMND1 DDAH1 GTF2A2 C16orf46 MRPL22 TXNDC9
